# acromesomelic dysplasia 4

Organism: Homo sapiens
Source: Alliance of Genome Resources disease annotations
Evidence codes: IAGP association of genotype and phenotype

An acromesomelic dysplasia that is characterized by disproportionate short stature due to mesomelic shortening of the limbs and that has material basis in homozygous mutation in the PRKG2 gene on chromosome 4q21.

Associated genes (1):
- PRKG2 (protein kinase cGMP-dependent 2): implicated, IAGP

Identifier: DOID:0081238
Synonyms: AMD4
Parent terms: is a autosomal recessive disease; is a acromesomelic dysplasia
